# ACCCGUA

Organism: Rattus norvegicus
Source: miEAA, miRBase Seed family mature

microRNAs (3):
rno-miR-100-5p rno-miR-99a-5p rno-miR-99b-5p
